Organism: Mus musculus
Source: miEAA, GO Annotations indirect mature

microRNAs (1):
- mmu-miR-324-3p

microRNA set: canonical Wnt signaling pathway involved in regulation of cell proliferation (GO:0044340)
